Organism: Danio rerio
Source: Alliance of Genome Resources curated wild-type expression
Aspect: zebrafish anatomy

Genes expressed here (209):
- or80a6: (Larval:Day 6, RNA in situ) PMID:36944644
- s100b (S100 calcium binding protein, beta (neural)): (Adult, RT-PCR) PMID:18275604
- tshz3b: (Hatching:Long-pec, RNA in situ) PMID:20108322
- trpv4: (Adult, immunohistochemistry) PMID:21678526
- or137-9: (Larval:Day 6, RNA in situ) PMID:36944644
- tp73: (Hatching:Long-pec, RNA in situ) PMID:14659876
- or60a1: (Larval:Day 6, RNA in situ) PMID:36944644
- gnao1a: (Adult, RT-PCR) PMID:21242316; (Adult, RNA in situ) PMID:21242316
- olfcq1: (Adult, RNA in situ) PMID:26108469; (Adult, RNA in situ) PMID:29792162
- olfcu1: (Adult, RNA in situ) PMID:29792162
- or40a1: (Adult, RNA in situ) PMID:8917589
- or93a2: (Larval:Day 6, RNA in situ) PMID:36944644
- txnb: (Hatching:Long-pec, RNA in situ) PMID:31310794
- ascl1a: (Adult, RNA in situ) PMID:28717156
- neurog1: (Hatching:Long-pec, RNA in situ) PMID:35226401
- gnaia: (Adult, RT-PCR) PMID:21242316; (Adult, RNA in situ) PMID:21242316; 1 more
- hs3st3b1a: (Pharyngula:Prim-25, RNA in situ) PMID:17075882
- or41a3: (Larval:Day 6, RNA in situ) PMID:36944644
- meis1b: (Hatching:Long-pec, RNA in situ) PMID:20108322
- or62c5: (Hatching:Long-pec, RNA in situ) PMID:8562087; (Adult, RNA in situ) PMID:8562087; 5 more
- cimap1b: (Larval:Protruding-mouth, RNA in situ) PMID:38271330
- pkd2: (Hatching:Long-pec, immunohistochemistry) PMID:16943304
- dre-mir-183: (Larval:Protruding-mouth, RNA in situ) PMID:15919954; (Larval:Day 5, RNA in situ) PMID:17711588; 2 more
- gnal2: (Adult, RT-PCR) PMID:21242316
- kcnn1b: (Adult, immunohistochemistry) PMID:24060674
- olfcg1: (Adult, RNA in situ) PMID:26108469; (Adult, RNA in situ) PMID:29792162
- tac3a: (Adult, RT-PCR) PMID:22430310
- gna15.2 (G protein subunit alpha 15, tandem duplicate 2): (Adult, RT-PCR) PMID:21242316
- gnai2b: (Adult, RT-PCR) PMID:21242316
- syn3: (Pharyngula:Prim-15, RNA in situ) PMID:25239370
- tnks1bp1 (tankyrase 1 binding protein 1): (Larval:Protruding-mouth, RNA in situ) PMID:22273551
- or93a6: (Larval:Day 6, RNA in situ) PMID:36944644
- ncam1a: (Adult, RNA in situ) PMID:26555542
- ppp3cb: (Hatching:Long-pec, RNA in situ) PMID:20652955; (Larval:Protruding-mouth, RNA in situ) PMID:20652955
- or42c4: (Larval:Days 14-20, RNA in situ) PMID:8562087; (Hatching:Long-pec, RNA in situ) PMID:8562087; 4 more
- dnah9: (Larval:Protruding-mouth, RNA in situ) PMID:38271330
- thoc1: (Larval:Protruding-mouth, RNA in situ) PMID:32848183
- vmn2r1: (Adult, RNA in situ) PMID:28717156; (Adult, RNA in situ) PMID:29792162; 2 more
- taar1b: (Adult, RNA in situ) PMID:19237578
- agr1: (Hatching:Long-pec, RNA in situ) PMID:25630240
- or70b1: (Hatching:Long-pec, RNA in situ) PMID:8562087; (Pharyngula:Prim-15, RNA in situ) PMID:8562087; 2 more
- or62b3: (Larval:Day 6, RNA in situ) PMID:36944644
- gap43: (Hatching:Long-pec, RNA in situ) PMID:35226401; (Adult, RNA in situ) PMID:28717156
- sox2: (Adult, immunohistochemistry) PMID:28717156
- or92a2: (Larval:Day 6, RNA in situ) PMID:36944644
- tshz2: (Hatching:Long-pec, RNA in situ) PMID:20108322
- gna11a: (Adult, RT-PCR) PMID:21242316
- sema4c: (Larval:Day 5, immunohistochemistry) PMID:25490391; (Hatching:Pec-fin, immunohistochemistry) PMID:25490391
- foxn4: (Adult, RNA in situ) PMID:15464224
- ccdc40: (Larval:Protruding-mouth, RNA in situ) PMID:38271330
- ora4: (Adult, RNA in situ) PMID:26555542; (Adult, RNA in situ) PMID:17717047; 2 more
- scml4: (Larval:Protruding-mouth, RNA in situ) PMID:25059688
- hs3st4: (Pharyngula:Prim-25, RNA in situ) PMID:17075882
- npy: (Adult, immunohistochemistry) PMID:34359098; (Larval:Protruding-mouth, immunohistochemistry) PMID:34359098
- or30by3: (Larval:Day 6, RNA in situ) PMID:36944644
- shox: (Larval:Protruding-mouth, RNA in situ) PMID:21731768
- saxo2: (Larval:Protruding-mouth, RNA in situ) PMID:37367482
- mical2b: (Larval:Protruding-mouth, RNA in situ) PMID:21035094
- linc-csnk1a1: (Larval:Protruding-mouth, RNA in situ) PMID:22196729
- s100a10a: (Adult, RT-PCR) PMID:18275604
- or30bu2: (Larval:Day 6, RNA in situ) PMID:36944644
- dnah5: (Larval:Protruding-mouth, RNA in situ) PMID:38271330
- piezo2b: (Adult, immunohistochemistry) PMID:39000511
- bdnf: (Larval:Day 4, immunohistochemistry) PMID:11600319; (Larval:Day 4, RNA in situ) PMID:11600319
- ppp3ca: (Hatching:Long-pec, RNA in situ) PMID:20652955; (Larval:Protruding-mouth, RNA in situ) PMID:20652955
- gnai2a: (Adult, RT-PCR) PMID:21242316
- olfcj1: (Adult, RNA in situ) PMID:29792162
- atf5b (activating transcription factor 5b): (Pharyngula:Prim-25, RNA in situ) PMID:35226401; (Hatching:Long-pec, RNA in situ) PMID:35226401
- or30bv1: (Larval:Day 6, RNA in situ) PMID:36944644
- dlg2: (Pharyngula:High-pec, immunohistochemistry) PMID:15660367
- gna14 (G protein subunit alpha 14): (Adult, RT-PCR) PMID:21242316
- s100a1: (Adult, RT-PCR) PMID:18275604
- or6at1: (Larval:Day 6, RNA in situ) PMID:36944644; (Adult, RNA in situ) PMID:15809442; 1 more
- s100z: (Adult, RT-PCR) PMID:18275604
- cnga2a: (Adult, RT-PCR) PMID:16887101
- or42c5: (Larval:Day 6, RNA in situ) PMID:36944644
- or30bu1: (Larval:Day 6, RNA in situ) PMID:36944644
- gnas: (Adult, RT-PCR) PMID:21242316
- taar14d: (Adult, RNA in situ) PMID:19237578
- hs3st1l2: (Pharyngula:Prim-25, RNA in situ) PMID:17075882; (Hatching:Long-pec, RNA in situ) PMID:17075882
- meis2b: (Hatching:Long-pec, RNA in situ) PMID:20108322
- or30bt3: (Larval:Day 6, RNA in situ) PMID:36944644
- atf5a: (Larval:Protruding-mouth, RNA in situ) PMID:32663618; (Larval:Day 5, RNA in situ) PMID:32663618; 3 more
- adam19b: (Larval:Protruding-mouth, RNA in situ) PMID:30894803; (Larval:Day 4, RNA in situ) PMID:30894803
- cadm2a: (Hatching:Long-pec, RNA in situ) PMID:18095341
- s100a11: (Adult, RT-PCR) PMID:18275604
- tac1: (Adult, RT-PCR) PMID:22430310
- barx2: (Hatching:Long-pec, RNA in situ) PMID:18590717
- six4b: (Pharyngula:Prim-15, RNA in situ) PMID:16291787
- cadm3: (Hatching:Long-pec, RNA in situ) PMID:18095341
- gnav1: (Adult, RT-PCR) PMID:21242316; (Adult, RT-PCR) PMID:19164534
- nell2b: (Larval:Day 4, RNA in situ) PMID:35691514; (Larval:Day 5, RNA in situ) PMID:35691514; 1 more
- dnah5l: (Larval:Protruding-mouth, RNA in situ) PMID:38271330
- olfcn1: (Adult, RNA in situ) PMID:29792162
- or30bx1: (Adult, RNA in situ) PMID:8917589
- or92a1: (Larval:Day 6, RNA in situ) PMID:36944644
- olfcd3: (Adult, RNA in situ) PMID:15901770
- gnrh3: (Hatching:Long-pec, RNA in situ) PMID:16132106; (Pharyngula:Prim-25, RNA in situ) PMID:16132106; 1 more
- or62c3: (Larval:Day 6, RNA in situ) PMID:36944644
- dre-mir-139: (Larval:Day 5, RNA in situ) PMID:17711588
- notch1a: (Hatching:Long-pec, RNA in situ) PMID:17013923
- foxo1b: (Hatching:Long-pec, RNA in situ) PMID:17993506
- septin15: (Larval:Protruding-mouth, immunohistochemistry) PMID:24496452
- cadm2b: (Hatching:Long-pec, RNA in situ) PMID:18095341
- neurod4: (Adult, RNA in situ) PMID:28717156
- chrna2a: (Pharyngula:Prim-15, immunohistochemistry) PMID:24738729; (Pharyngula:Prim-25, immunohistochemistry) PMID:24738729
- ncam1b (neural cell adhesion molecule 1b): (Larval:Protruding-mouth, immunohistochemistry) PMID:15716341
- icn (ictacalcin): (Adult, RT-PCR) PMID:18275604
- robo2: (Pharyngula:Prim-15, RNA in situ) PMID:15716341; (Pharyngula:Prim-25, RNA in situ) PMID:15716341
- flot2a: (Hatching:Long-pec, RNA in situ) PMID:15690489; (Pharyngula:High-pec, RNA in situ) PMID:15690489; 5 more
- or70a4: (Adult, RNA in situ) PMID:8562087
- odad1: (Larval:Protruding-mouth, RNA in situ) PMID:38271330
- s100s (S100 calcium binding protein S): (Adult, RT-PCR) PMID:18275604
- mir141: (Larval:Protruding-mouth, RNA in situ) PMID:25036163
- runx1: (Hatching:Long-pec, RNA in situ) PMID:17108004; (Pharyngula:Prim-15, RNA in situ) PMID:17108004
- or30bt4: (Larval:Day 6, RNA in situ) PMID:36944644
- trpc2a: (Adult, RNA in situ) PMID:26555542
- or62c2 (odorant receptor, family 62, subfamily C, member 2): (Larval:Day 6, RNA in situ) PMID:36944644
- agr2: (Larval:Protruding-mouth, RNA in situ) PMID:25059688
- gna15.3: (Adult, RT-PCR) PMID:21242316
- trpc2b (transient receptor potential cation channel subfamily C member 2b): (Hatching:Long-pec, RNA in situ) PMID:35226401; (Adult, RNA in situ) PMID:15901770; 1 more
- cnga3a: (Adult, RT-PCR) PMID:16887101
- pou3f3a: (Adult, RNA in situ) PMID:9507055
- or71at1: (Larval:Day 6, RNA in situ) PMID:36944644
- gna12a: (Adult, RT-PCR) PMID:21242316
- syn1: (Pharyngula:Prim-15, RNA in situ) PMID:25239370
- taar15: (Adult, RNA in situ) PMID:26108469; (Adult, RNA in situ) PMID:19237578
- atp1b1a (ATPase Na+/K+ transporting subunit beta 1a): (Hatching:Long-pec, RNA in situ) PMID:27240166
- or80a13: (Larval:Day 6, RNA in situ) PMID:36944644
- or42c3: (Adult, RNA in situ) PMID:26108469
- taar19l: (Adult, RNA in situ) PMID:19237578; (Adult, RNA in situ) PMID:26108469
- or42c1: (Larval:Day 6, RNA in situ) PMID:36944644
- or109-6: (Larval:Day 6, RNA in situ) PMID:36944644
- gnaq: (Adult, RT-PCR) PMID:21242316
- mef2ca: (Larval:Protruding-mouth, RNA in situ) PMID:20652955; (Hatching:Long-pec, RNA in situ) PMID:20652955
- appb: (Pharyngula:Prim-15, RNA in situ) PMID:34580355
- or55e1: (Larval:Day 6, RNA in situ) PMID:36944644; (Adult, RNA in situ) PMID:8917589; 1 more
- taar20t: (Adult, RNA in situ) PMID:19237578
- cobl: (Larval:Protruding-mouth, immunohistochemistry) PMID:21129373
- casr: (Larval:Day 4, immunohistochemistry) PMID:24381181
- dlg1a: (Pharyngula:High-pec, immunohistochemistry) PMID:15660367
- tbr1b: (Larval:Day 4, RNA in situ) PMID:11118891
- gna13b: (Adult, RT-PCR) PMID:21242316
- anos1b: (Hatching:Long-pec, RNA in situ) PMID:10585565; (Larval:Protruding-mouth, RNA in situ) PMID:10585565
- or64b2: (Larval:Day 6, RNA in situ) PMID:36944644
- gnal: (Adult, RNA in situ) PMID:21242316; (Adult, RT-PCR) PMID:21242316; 1 more
- gna13a: (Adult, RT-PCR) PMID:21242316
- dnmt3aa: (Larval:Protruding-mouth, RNA in situ) PMID:25059688
- or55c1: (Adult, RNA in situ) PMID:27239939
- gucy1b2: (Adult, RNA in situ) PMID:26108469
- bap1: (Larval:Protruding-mouth, RNA in situ) PMID:32848183
- gucy2f: (Adult, RNA in situ) PMID:26108469
- or64c1: (Larval:Day 6, RNA in situ) PMID:36944644
- cabin1: (Larval:Protruding-mouth, RNA in situ) PMID:20652955; (Hatching:Long-pec, RNA in situ) PMID:20652955
- taar10: (Adult, RNA in situ) PMID:19237578
- adorb1a (adenosine receptor B1a): (Adult, RNA in situ) PMID:34499158
- taar13c: (Adult, immunohistochemistry) PMID:24218586; (Adult, RNA in situ) PMID:19237578; 2 more
- or30bt1: (Larval:Protruding-mouth, RNA in situ) PMID:8562087; (Adult, RNA in situ) PMID:8562087; 5 more
- gna15.1: (Adult, RT-PCR) PMID:21242316
- appa: (Pharyngula:Prim-15, RNA in situ) PMID:34580355
- f11r.1: (Hatching:Long-pec, RNA in situ) PMID:22815827
- icn2: (Adult, RT-PCR) PMID:18275604
- f11r.2: (Hatching:Long-pec, RNA in situ) PMID:22815827
- or93a10p: (Larval:Day 6, RNA in situ) PMID:36944644
- or93a7: (Larval:Day 6, RNA in situ) PMID:36944644
- ora2: (Adult, RT-PCR) PMID:17717047; (Adult, RNA in situ) PMID:36045218; 2 more
- ompb: (Adult, RNA in situ) PMID:26555542; (Adult, RT-PCR) PMID:26555542; 6 more
- piezo1: (Adult, immunohistochemistry) PMID:39000511
- otx2b: (Larval:Protruding-mouth, RNA in situ) PMID:17013923; (Larval:Protruding-mouth, RNA in situ) PMID:26892307; 4 more
- ompa: (Adult, RNA in situ) PMID:26555542; (Adult, RT-PCR) PMID:26555542
- mex3a: (Larval:Protruding-mouth, RNA in situ) PMID:25059688
- or42e1: (Larval:Day 6, RNA in situ) PMID:36944644; (Larval:Protruding-mouth, RNA in situ) PMID:26892307
- prom1a (prominin 1a): (Hatching:Long-pec, RNA in situ) PMID:20503380
- ora1: (Adult, RNA in situ) PMID:15809442; (Adult, RNA in situ) PMID:36045218; 4 more
- flot1a: (Larval:Protruding-mouth, RNA in situ) PMID:15690489; (Hatching:Long-pec, RNA in situ) PMID:15690489; 5 more
- kcnj16a: (Larval:Protruding-mouth, RNA in situ) PMID:34558132
- gabra2a: (Larval:Day 4, RNA in situ) PMID:29124181
- ora5: (Adult, RT-PCR) PMID:17717047; (Adult, RNA in situ) PMID:26555542; 3 more
- gnai3: (Adult, RT-PCR) PMID:21242316
- gna11b: (Adult, RT-PCR) PMID:21242316
- mir200a: (Larval:Protruding-mouth, RNA in situ) PMID:17711588; (Hatching:Pec-fin, RNA in situ) PMID:21791527
- or42c2 (odorant receptor, family 42, subfamily C, member 2): (Adult, RNA in situ) PMID:8562087; (Juvenile:Days 30-44, RNA in situ) PMID:8562087
- elavl3: (Hatching:Long-pec, RNA in situ) PMID:17013923; (Adult, RNA in situ) PMID:17013923
- gnao1b: (Adult, RNA in situ) PMID:21242316; (Adult, RT-PCR) PMID:21242316; 1 more
- or70a12: (Larval:Day 6, RNA in situ) PMID:36944644
- or55d1: (Adult, RNA in situ) PMID:27239939
- pcna: (Larval:Protruding-mouth, RNA in situ) PMID:25059688
- gnaz: (Adult, RT-PCR) PMID:21242316
- dre-mir-96: (Larval:Day 5, RNA in situ) PMID:15919954
- cnga2b: (Pharyngula:Prim-15, RNA in situ) PMID:8562087; (Adult, RNA in situ) PMID:8562087; 1 more
- lhx2a: (Hatching:Long-pec, RNA in situ) PMID:19369545
- or90j1: (Larval:Day 6, RNA in situ) PMID:36944644
- nsmfb (NMDA receptor synaptonuclear signaling and neuronal migration factor b): (Hatching:Long-pec, RNA in situ) PMID:19097186; (Pharyngula:Prim-15, RNA in situ) PMID:19097186
- or62c4 (odorant receptor, family 62, subfamily C, member 4): (Larval:Day 6, RNA in situ) PMID:36944644
- ora6: (Adult, RT-PCR) PMID:17717047; (Adult, RNA in situ) PMID:26555542; 1 more
- gnai1: (Adult, RT-PCR) PMID:21242316
- olfcd2: (Adult, RNA in situ) PMID:15901770
- dlg4b: (Pharyngula:High-pec, immunohistochemistry) PMID:15660367
- calb2b: (Adult, immunohistochemistry) PMID:16320255; (Adult, immunohistochemistry) PMID:17618610; 1 more
- kcnj2a: (Larval:Protruding-mouth, RNA in situ) PMID:34558132
- or90b2: (Larval:Day 6, RNA in situ) PMID:36944644
- ora3.1: (Adult, RNA in situ) PMID:17717047; (Adult, RNA in situ) PMID:26555542; 3 more
- meis2a: (Hatching:Long-pec, RNA in situ) PMID:20108322
- olfct1: (Adult, RNA in situ) PMID:29792162
- s100t: (Adult, RT-PCR) PMID:18275604
- inka1a: (Pharyngula:Prim-25, RNA in situ) PMID:17314132
- or64b1: (Larval:Day 6, RNA in situ) PMID:36944644
- dla: (Adult, RNA in situ) PMID:28717156
- taar12f: (Adult, RNA in situ) PMID:19237578

Structure: olfactory epithelium
Nasal epithelium wherein ciliated olfactory receptor neurons, supporting cells, and basal cells are located.  The olfactory epithelium bowl-shaped structures surrounding the lumen of the olfactory pit.
Identifier: ZFA:0000554
Synonyms: nasal epithelium; nasal sensory epithelium
Parent terms: is a anatomical entity; is a epithelium; part of peripheral olfactory organ
